# Galloway-Mowat syndrome 5

Organism: Homo sapiens
Source: Rat Genome Database disease ontology annotations
Evidence codes: IAGP association of genotype and phenotype

A Galloway-Mowat syndrome that has material basis in homozygous mutation in the TPRKB gene on chromosome 2p13.

Genes annotated directly (1):
- TPRKB (TP53RK binding protein): IAGP from ClinVar; IAGP from OMIM; IAGP from ClinVar PMID:25741868; 2 more

Identifier: DOID:0080247
Synonyms: GAMOS5; TPRKB-RELATED DISORDER
Parent terms: is a Galloway-Mowat syndrome
